Organism: Mus musculus
Source: MSigDB 2026.2.Mm, Mammalian Phenotype Ontology

Members (9):
Casr, Tcirg1, Dmp1, Gulo, Vdr, Sik3, Cyp27b1, Snx10, Phex

Gene list: MP_RICKETS
overproduction and deficient calcification of osteoid tissue due to vitamin D deficiency; can lead to skeletal deformities, growth defects, hypocalcemia, and sometimes tetany; skeletal fractures occur frequently
Exact source: MP:0003116
